GOBP_NEGATIVE_REGULATION_OF_BMP_SIGNALING_PATHWAY
Homo sapiens, MSigDB 2026.2.Hs, GO biological process

negative regulation of BMP signaling pathway

Exact source: GO:0030514

Members (61):
- LEMD3 (LEM domain containing 3)
- CHRDL2 (chordin like 2)
- SMURF2 (SMAD specific E3 ubiquitin protein ligase 2)
- MICOS10-NBL1 (MICOS10-NBL1 readthrough)
- MIR125B1 (microRNA 125b-1)
- MIR885 (microRNA 885)
- TMEM53 (transmembrane protein 53)
- SMURF1 (SMAD specific E3 ubiquitin protein ligase 1)
- SKI (SKI proto-oncogene)
- RBPMS2 (RNA binding protein, mRNA processing factor 2)
- NOTCH1 (notch receptor 1)
- MIR199B (microRNA 199b)
- MIR106A (microRNA 106a)
- TRIM33 (tripartite motif containing 33)
- PPARG (peroxisome proliferator activated receptor gamma)
- CHRDL1 (chordin like 1)
- CER1 (cerberus 1, DAN family BMP antagonist)
- ERFE (erythroferrone)
- MTMR4 (myotubularin related protein 4)
- GREM2 (gremlin 2, DAN family BMP antagonist)
- LRP2 (LDL receptor related protein 2)
- CAV1 (caveolin 1)
- FSTL3 (follistatin like 3)
- VWC2 (von Willebrand factor C domain containing 2)
- CHRD (chordin)
- MIR93 (microRNA 93)
- BAMBI (BMP and activin membrane bound inhibitor)
- SMAD7 (SMAD family member 7)
- HTRA3 (HtrA serine peptidase 3)
- HIPK2 (homeodomain interacting protein kinase 2)
- MIR199A1 (microRNA 199a-1)
- MIR20A (microRNA 20a)
- GDF3 (growth differentiation factor 3)
- MIR100 (microRNA 100)
- SOST (sclerostin)
- GREM1 (gremlin 1, DAN family BMP antagonist)
- SKIL (SKI like proto-oncogene)
- SMAD6 (SMAD family member 6)
- MIR26A1 (microRNA 26a-1)
- MIR210 (microRNA 210)
- MIR98 (microRNA 98)
- SOSTDC1 (sclerostin domain containing 1)
- FBN1 (fibrillin 1)
- TNFAIP6 (TNF alpha induced protein 6)
- DAND5 (DAN domain BMP antagonist family member 5)
- SKOR1 (SKI family transcriptional corepressor 1)
- VWC2L (von Willebrand factor C domain containing 2 like)
- DLX1 (distal-less homeobox 1)
- GPR155 (G protein-coupled receptor 155)
- MIR302C (microRNA 302c)
- SKOR2 (SKI family transcriptional corepressor 2)
- MIR214 (microRNA 214)
- WNT1 (Wnt family member 1)
- NOG (noggin)
- UBE2D3 (ubiquitin conjugating enzyme E2 D3)
- UBE2D1 (ubiquitin conjugating enzyme E2 D1)
- SORL1 (sortilin related receptor 1)
- NBL1 (NBL1, DAN family BMP antagonist)
- MIR195 (microRNA 195)
- CRIM1 (cysteine rich transmembrane BMP regulator 1)
- SPART (spartin)
